Organism: Homo sapiens
Source: Probes & Drugs

Targets (7):
- CYP2C9 (cytochrome P450 family 2 subfamily C member 9): biochemical pActivity 6.77
- CYP3A4 (cytochrome P450 family 3 subfamily A member 4): biochemical pActivity 7.11
- SCN1A (sodium voltage-gated channel alpha subunit 1): biochemical pActivity 5.51; cellular pActivity 5.51
- SCN2A (sodium voltage-gated channel alpha subunit 2): biochemical pActivity 8.38; cellular pActivity 8.38
- SCN5A (sodium voltage-gated channel alpha subunit 5): biochemical pActivity 5.86; cellular pActivity 5.86
- SCN8A (sodium voltage-gated channel alpha subunit 8): biochemical pActivity 7.96; cellular pActivity 7.96
- SCN9A (sodium voltage-gated channel alpha subunit 9): biochemical pActivity 9.31; cellular pActivity 9.31

Compound: PD190497
